Organism: Homo sapiens
Source: Enrichr library Rare Diseases AutoRIF ARCHS4 Predictions
Set type: genes associated with a disease
Resource: https://amp.pharm.mssm.edu/geneshot/

Genes (200):
A1BG ABAT ABCA6 ABCB11 ABCB4 ABCG5 ABCG8 ACMSD ACOT12 ACOX2 ACSM2A ACSM2B ACSM5 ADH1A ADH1B ADH1C ADH4 ADH6 AFM AGXT AGXT2 AKR1C4 ALB ALDH1L1 ALDH2
ALDH4A1 ALDH6A1 ALDH8A1 ANG ANGPTL3 AOX1 APCS APOA5 APOC1 APOC2 APOC3 APOC4-APOC2 APOF APOH ARG1 ATAD3C AZGP1P1 BAAT BBOX1 BHMT BHMT2 C1R C1S C3P1 C4A
C4B C4BPA C6 C8A C8B C9 CDO1 CFB CFH CFHR1 CFHR2 CFHR3 CFHR4 CFHR5 CFI CPB2 CPN2 CYP2A6 CYP2B6 CYP2C18 CYP2C19 CYP2C8 CYP2C9 CYP2D6 CYP2E1
CYP4A11 CYP4A22 CYP4F2 CYP8B1 DAO DMGDH DPYS EDNRB EHHADH EIF2S2P4 F11 F12 F13B F2 F7 F9 FCN2 FCN3 FETUB FGA FGB FGG FGL1 FMO3 FTCD
GALT GATM GBP7 GC GCKR GLYAT GLYATL1 GNMT GPM6B GYS2 HABP2 HAO1 HAO2 HGD HGFAC HPD HPN HPR HPX HRG HSD17B13 HSD17B6 INHBC ITIH1 ITIH4
KLKB1 KNG1 LPA LRG1 MAOB MASP2 MAT1A MBL2 MTARC2 MTND4P20 NADK2 NAT2 NR1I2 NTRK2 OIT3 ORM1 ORM2 OTC PAH PCK1 PCSK6 PGLYRP2 PIPOX PLG PLGLB2
PON1 PON3 PROC RBP5 RDH16 RGN RP11-35N6.6 RP4-608O15.3 RP5-966M1.6 SAA2-SAA4 SAA4 SARDH SCP2 SDS SEC16B SERPINA10 SERPINA4 SERPINC1 SERPING1 SLC10A1 SLC1A3 SLC22A1 SLC22A7 SLC25A18 SLC25A47
SLC27A5 SLC28A1 SLC2A2 SLC38A3 SLCO1B1 SULT2A1 TAT TDO2 TFR2 TMPRSS6 TMT1A TTPA TTYH1 UGT1A1 UGT1A3 UGT1A4 UGT1A9 UGT2B10 UGT2B15 UGT2B4 UGT2B7 UPB1 UROC1 VTN YBX1P2

Set: Primrose syndrome
